Organism: Macaca mulatta
Source: Gene Ontology annotations
Aspect: molecular function
Evidence codes: IBA biological aspect of ancestor; IEA electronic annotation

Genes annotated directly (1):
- HK2 (hexokinase 2): enables, IBA; IEA

Genes annotated directly: enables, IBA (4):
- GCK (glucokinase)
- HK1 (hexokinase 1)
- HK3 (hexokinase 3)
- HKDC1 (hexokinase domain containing 1)

GO term: fructokinase activity
Catalysis of the reaction: ATP + D-fructose = ADP + D-fructose 6-phosphate.
Identifier: GO:0008865
Parent terms: is a hexokinase activity
